# regulation of neuronal signal transduction (GO:1902847)

Organism: Homo sapiens
Source: miEAA, GO Annotations indirect mature

microRNAs (68):
- hsa-miR-873-5p
- hsa-miR-7855-5p
- hsa-miR-3191-5p
- hsa-miR-571
- hsa-miR-4706
- hsa-miR-485-5p
- hsa-miR-4697-5p
- hsa-miR-6777-5p
- hsa-miR-650
- hsa-miR-4665-5p
- hsa-miR-5586-3p
- hsa-miR-6817-3p
- hsa-miR-18a-3p
- hsa-miR-6873-3p
- hsa-miR-497-5p
- hsa-miR-518c-5p
- hsa-miR-4488
- hsa-miR-6731-5p
- hsa-miR-1275
- hsa-miR-6803-5p
- hsa-miR-520a-5p
- hsa-miR-6884-5p
- hsa-miR-424-5p
- hsa-miR-5787
- hsa-miR-6764-3p
- hsa-miR-1228-5p
- hsa-miR-4505
- hsa-miR-3175
- hsa-miR-7110-3p
- hsa-miR-326
- hsa-miR-16-5p
- hsa-miR-3152-3p
- hsa-miR-15a-5p
- hsa-miR-922
- hsa-miR-4749-5p
- hsa-miR-4486
- hsa-miR-1237-5p
- hsa-miR-7109-5p
- hsa-miR-8085
- hsa-miR-2467-3p
- hsa-miR-17-5p
- hsa-miR-6751-5p
- hsa-miR-6848-5p
- hsa-miR-6846-5p
- hsa-miR-890
- hsa-miR-4254
- hsa-miR-3116
- hsa-miR-21-5p
- hsa-miR-3659
- hsa-miR-425-5p
- hsa-miR-2861
- hsa-miR-330-5p
- hsa-miR-3612
- hsa-miR-4661-3p
- hsa-miR-6838-5p
- hsa-miR-4443
- hsa-miR-15b-5p
- hsa-miR-25-5p
- hsa-miR-6824-3p
- hsa-miR-4722-5p
- hsa-miR-6889-5p
- hsa-miR-4259
- hsa-miR-4781-5p
- hsa-miR-525-5p
- hsa-miR-3678-3p
- hsa-miR-1286
- hsa-miR-4731-5p
- hsa-miR-195-5p
